Organism: Homo sapiens
Source: KEA3, HIPPIE library
Content: binding partners from HIPPIE

Interacting proteins (22):
AURKB BIRC5 BRCA1 CDC37 CDK5 CENPA DHX38 FKBP5 HSP90AA1 HSP90AB1 INCENP LNX1 LRRK2 MYH1 MYH4 MYH8 NEDD4 NEDD4L SRPK1 TACC2 TUBB8 USP19

Kinase: AURKC (aurora kinase C)
